Organism: Rattus norvegicus
Source: Rat Genome Database disease ontology annotations
Evidence codes: ISO sequence orthology

Genes annotated directly (1):
- Acan (aggrecan): ISO PMID:9192671

Further genes annotated to more specific terms (1):
Fgfr3

Disease: Lordosis
The anterior concavity in the curvature of the lumbar and cervical spine as viewed from the side. The term usually refers to abnormally increased curvature (hollow back, saddle back, swayback). It does not include lordosis as normal mating posture in certain animals ( = POSTURE + SEX BEHAVIOR, ANIMAL).
Identifier: DOID:9006496
Parent terms: is a Spinal Curvatures
Child terms with annotated genes: hypochondroplasia (1)
